rno-miR-299b-3p
Rattus norvegicus, miRDB v6.0

Method: targets predicted by MirTarget, scored from 50 to 100; a score above 80 is most likely real

Predicted targets, score 80 to 90 (29):
- Hmg20a (high mobility group 20A)
- Foxc1 (forkhead box C1)
- Ovol1 (ovo like transcriptional repressor 1)
- Mtres1 (mitochondrial transcription rescue factor 1)
- Synj2bp (synaptojanin 2 binding protein)
- Gpm6a (glycoprotein m6a)
- Papss2 (3'-phosphoadenosine 5'-phosphosulfate synthase 2)
- Scara3 (scavenger receptor class A, member 3)
- Sarm1 (sterile alpha and TIR motif containing 1)
- Vps25 (vacuolar protein sorting 25 homolog)
- Tgif1 (TGFB-induced factor homeobox 1)
- Tbck (TBC1 domain containing kinase)
- Rdm1 (RAD52 motif containing 1)
- Zfp202 (zinc finger protein 202)
- Spock1 (sparc/osteonectin, cwcv and kazal like domains proteoglycan 1)
- Dpy19l3 (dpy-19 like C-mannosyltransferase 3)
- Ngfr (nerve growth factor receptor)
- Syt1 (synaptotagmin 1)
- C2h5orf22 (similar to human chromosome 5 open reading frame 22)
- Gmeb1 (glucocorticoid modulatory element binding protein 1)
- Bivm (basic, immunoglobulin-like variable motif containing)
- Vegfa (vascular endothelial growth factor A)
- Fank1 (fibronectin type III and ankyrin repeat domains 1)
- Rab6a (RAB6A, member RAS oncogene family)
- Ammecr1l (AMMECR1 like)
- Abhd15 (abhydrolase domain containing 15)
- Kif2a (kinesin family member 2A)
- C9h6orf141 (similar to human chromosome 6 open reading frame 141)
- Tril (TLR4 interactor with leucine-rich repeats)

Predicted targets, score 90 to 100 (23):
- Add1 (adducin 1)
- Ccp110 (centriolar coiled-coil protein 110)
- Cxhxorf38 (similar to human chromosome X open reading frame 38)
- Ddx24 (DEAD-box helicase 24)
- Farp2 (FERM, ARH/RhoGEF and pleckstrin domain protein 2)
- Ggps1 (geranylgeranyl diphosphate synthase 1)
- Itgb2 (integrin subunit beta 2)
- Klrc2 (killer cell lectin like receptor C2)
- Lats2 (large tumor suppressor kinase 2)
- Map10 (microtubule-associated protein 10)
- Myzap (myocardial zonula adherens protein)
- Parpbp (PARP1 binding protein)
- Plekha3 (pleckstrin homology domain containing A3)
- Prss22 (serine protease 22)
- Ptcd3 (Pentatricopeptide repeat domain 3)
- Rig1 (RNA sensor RIG-1)
- Surf2 (surfeit 2)
- Tcf4 (transcription factor 4)
- Tfb1m (transcription factor B1, mitochondrial)
- Ube2h (ubiquitin-conjugating enzyme E2H)
- Wdr20 (WD repeat domain 20)
- Zfp189 (zinc finger protein 189)
- Zfp207 (zinc finger protein 207)
